lipid metabolic process
Pseudomonas aeruginosa PAO1, Gene Ontology annotations

The chemical reactions and pathways involving lipids, compounds soluble in an organic solvent but not, or sparingly, in an aqueous solvent. Includes fatty acids; neutral fats, other fatty-acid esters, and soaps; long-chain (fatty) alcohols and waxes; sphingoids and other long-chain bases; glycolipids, phospholipids and sphingolipids; and carotenes, polyprenols, sterols, terpenes and other isoprenoids.

Identifier: GO:0006629
Synonyms: lipid metabolism
Parent terms: is a primary metabolic process
Child terms with annotated genes: fatty acid metabolic process (108); phospholipid metabolic process (63); sphingolipid metabolic process (8); isoprenoid metabolic process (26); steroid metabolic process (2); lipid biosynthetic process (178); lipid catabolic process (87); lipid modification (42); glycerolipid metabolic process (22); fatty acid derivative metabolic process (4); liposaccharide metabolic process (97)
Aspect: biological process
Evidence codes: IBA biological aspect of ancestor; IEA electronic annotation

Genes annotated directly (4):
- desB (acyl-CoA desaturase): involved in, IEA; IBA
- estX (hydrolase): involved in, IBA
- lipC (lipase LipC): involved in, IBA
- PA0368 (hypothetical protein): involved in, IBA

Genes annotated directly: involved in, IEA (18):
- alkB1 (alkane-1 monooxygenase)
- alkB2 (alkane-1 monooxygenase)
- atoB (acetyl-CoA acetyltransferase)
- desA (delta-9 fatty acid desaturase DesA)
- estA (esterase)
- glpQ (glycerophosphoryl diester phosphodiesterase)
- PA0746 (acyl-CoA dehydrogenase)
- PA1640 (hypothetical protein)
- PA1997 (acetoacetyl-CoA synthetase)
- PA2352 (glycerophosphoryl diester phosphodiesterase)
- PA2990 (phosphodiesterase)
- PA3241 (hypothetical protein)
- PA4792 (hypothetical protein)
- PA5102 (hypothetical protein)
- pcaF (beta-ketoadipyl CoA thiolase)
- pgpA (phosphatidylglycerophosphatase A)
- plpD (patatin-like protein)
- plsB (glycerol-3-phosphate acyltransferase)

Further genes annotated to more specific terms (267):
PA4148 atuF wbpD PA3026 pqsC accD liuE PA4351 ispF PA1887 PA2918 wbpA arnA atuH PA4872 PA2794 PA5459 PA0794 PA1821 PA3591 PA2324 acpP atuG tesB PA5400
PA5524 cdsA wbpH pssA PA3958 PA0793 PA2557 wzt lpxC rfaD pldA PA1018 PA4921 fabA PA4069 arnD phaD PA3589 gmd PA2815 PA5521 fabG PA0745 PA2325 atuC
PA3818 PA1400 pagL PA2767 wbpM rmlA liuA wbpI ambE wzy rhlA PA1014 arnE PA2841 PA4338 wbpZ atuR PA2940 lipA PA2022 wbpB PA4425 fadD2 PA5001 PA2347
PA0276 PA3242 speA PA3286 arnB accC PA1629 rhlC ispA xylL waaF pqsD wbpE PA3219 liuC PA1631 PA4286 PA5089 PA3750 PA1628 wbpW PA5436 lpxB PA4098 atuE
fabH PA4162 PA4995 PA3590 wzz PA4353 plcH hisH2 acnB PA2950 msbA PA5488 PA4339 PA5002 dxr wzm PA5458 lpxA PA1748 PA4818 psd fabF1 algC mdcC kdsB
acnA prpB PA5188 cls PA3157 plsX ispD wzx liuB mdcD PA0449 PA2411 PA0938 rhlB etfA PA1240 fabB waaL lpxD PA5371 fabF2 PA0879 PA5327 prpD fabD
prpC rmd liuD pvdG PA3586 PA4994 wbpY PA5457 PA5324 lpxK PA1897 fabI waaA plcN PA0842 waaG ispG PA0581 PA1827 liuR arnC ppx PA5174 atuD PA3023
PA4980 PA3334 gcdH pchC wbpX PA5003 glmU PA2346 PA4457 PA1737 ccmC PA0011 PA5325 arnT pslM PA3427 accA dxs ispE PA3454 PA2871 PA0358 fadB rmlC galU
waaP PA2550 PA3741 PA1792 PA1869 PA2330 alg44 rmlB PA5310 accB PA0214 PA4435 PA5456 fadD1 PA1972 pcs pgsA lytB PA4458 pvdL PA3310 lipH PA0845 rfaE fabZ
arnF PA3267 PA0493 PA0702 PA1187 waaC PA4015 migA ispB PA3302 PA4788 PA2541 PA1169 PA5326 wbpK cdhA gpsA PA1535 PA1023 PA5546 rmlD wapR uppS PA0494 PA1022
atuA dgkA PA5008 PA2155 PA2537 wbpL PA5238 kdsA PA5455 PA0006 PA4517 PA5328 lptA tesA hisF2 fadA pslI
